Gene set: neurotransmitter reuptake
Species: Homo sapiens
Database: Harmonizome dataset GO Biological Process Annotations 2023
Link: http://amigo.geneontology.org/amigo/term/GO_0098810
Set type: biological process
Association: gene-biological process associations from curated gene annotations
Measurement: association by literature curation

Genes (9):
SLC18A1, SLC18A2, SLC18A3, SLC18B1, SLC22A1, SLC22A2, SLC22A3, SLC29A4, SLC6A4
